Oncorhynchus mykiss: curated Gene Ontology annotations (part 1 of 5)
Source: UniProt-GOA
Evidence codes: EXP inferred from experiment; IC inferred by curator; IDA direct assay; IMP mutant phenotype; IPI physical interaction; ISS sequence or structural similarity; NAS non-traceable author statement; ND no data; TAS traceable author statement

(1->3)-beta-D-glucan binding (molecular function, GO:0001872)
- c3 (Complement C3): enables, IDA PMID:8710907

(3S)-3-hydroxyacyl-CoA dehydrogenase (NAD+) activity (molecular function, GO:0003857)
- HCDH (Hydroxyacyl-coenzyme A dehydrogenase, mitochondrial): enables, IDA (occurs in liver; occurs in islet of Langerhans) PMID:27139261

11-beta-hydroxysteroid dehydrogenase (NAD+) activity (molecular function, GO:0070523)
- Q7SZK9 (11-beta-hydroxysteroid dehydrogenase type 2): enables, IDA (has input cortisol; has output cortisone; has input 11beta-hydroxytestosterone; has output 11-oxotestosterone)

11-deoxycorticosterone binding (molecular function, GO:1903878)
- nr3c2 (Mineralocorticoid receptor): enables, IMP PMID:10802282

11-deoxycortisol binding (molecular function, GO:1903876)
- nr3c2: enables, IMP PMID:10802282

11beta-hydroxyprogesterone binding (molecular function, GO:1903879)
- nr3c2: enables, IMP PMID:10802282

17-beta-hydroxysteroid dehydrogenase (NADP+) activity (molecular function, GO:0072582)
- 3 beta-HSD (3-beta hydroxysteroid dehydrogenase/isomerase domain-containing protein): enables, IDA PMID:6961480

17alpha-hydroxyprogesterone binding (molecular function, GO:1903880)
- nr3c2: enables, IMP PMID:10802282

2 iron, 2 sulfur cluster binding (molecular function, GO:0051537)
- ciapin1 (Anamorsin): enables, ISS
- cisd2a (CDGSH iron-sulfur domain-containing protein 2A): enables, ISS
- cisd2b (CDGSH iron-sulfur domain-containing protein 2B): enables, ISS

21-deoxycortisol binding (molecular function, GO:1903877)
- nr3c2: enables, IMP PMID:10802282

3-beta-hydroxy-Delta5-steroid dehydrogenase (NAD+) activity (molecular function, GO:0003854)
- 3 beta-HSD: enables, IMP PMID:8070583

ABC-type transporter activity (molecular function, GO:0140359)
- ABCG2 (ABC transporter domain-containing protein): enables, IDA PMID:27475308

ATP binding (molecular function, GO:0005524)
- GK (Phosphotransferase): enables, ISS

ATP hydrolysis activity (molecular function, GO:0016887)
- HK1 (Phosphotransferase): enables, IDA (occurs in cardiac muscle cell) PMID:27522222

C5a anaphylatoxin chemotactic receptor binding (molecular function, GO:0031714)
- Q90XS7 (Anaphylatoxin-like domain-containing protein): enables, IPI with UniProtKB:Q6UNA4 (occurs in macrophage; occurs in granulocyte) PMID:14688343; enables, IPI with UniProtKB:A0A060YND6 (occurs in macrophage; occurs in granulocyte) PMID:14688343

D-glucose binding (molecular function, GO:0005536)
- GK: enables, ISS

D-mannose binding (molecular function, GO:0005537)
- itln (Intelectin): enables, IDA (part of blood plasma) PMID:18502147

DNA binding (molecular function, GO:0003677)
- esr1 (Estrogen receptor): enables, IMP PMID:10859267
- ikzf1 (DNA-binding protein Ikaros): enables, ISS

DNA nucleotidylexotransferase activity (molecular function, GO:0003912)
- dntt (DNA nucleotidylexotransferase): enables, ISS

DNA polymerase activity (molecular function, GO:0034061)
- dntt: enables, ISS

DNA-binding transcription activator activity (molecular function, GO:0001216)
- myod1 (Myoblast determination protein 1 homolog 1): enables, ISS

DNA-binding transcription factor activity (molecular function, GO:0003700)
- Nkx2-4c (Homeobox domain-containing protein): enables, IMP PMID:25051213
- Nkx2-4a (Homeobox domain-containing protein): enables, IMP PMID:25051213
- hif1a (Hypoxia-inducible factor 1-alpha): enables, ISS
- IRF-1 (Interferon regulatory factor): enables, ISS
- Nkx2-4b (Homeobox domain-containing protein): enables, IMP PMID:25051213
- nr3c1 (Glucocorticoid receptor): enables, ISS

DNA-binding transcription factor activity, RNA polymerase II-specific (molecular function, GO:0000981)
- pou1f1 (Pituitary-specific positive transcription factor 1): enables, ISS
- myc (Transcriptional regulator): enables, ISS

DNA-binding transcription factor binding (molecular function, GO:0140297)
- HSF1 (HSF-type DNA-binding domain-containing protein): enables, IDA PMID:14764086

DNA-binding transcription repressor activity (molecular function, GO:0001217)
- CEBPB (CCAAT/enhancer-binding protein): enables, IDA (has input glucocorticoid; has input UniProtKB:Q6RKQ3) PMID:12130562
- A5X2V9 (CCAAT/enhancer-binding protein): enables, IDA (has input glucocorticoid) PMID:12130562

E-box binding (molecular function, GO:0070888)
- myod1: enables, ISS

FBXO family protein binding (molecular function, GO:0098770)
- H33 (Histone H3): enables, IDA PMID:24007267
- Q64HW8 (Metalloproteinase inhibitor 2): enables, IDA PMID:24007267

GDP-dissociation inhibitor activity (molecular function, GO:0005092)
- ngb1 (Neuroglobin-1): enables, ISS
- ngb2 (Neuroglobin-2): enables, ISS

GTP cyclohydrolase I activity (molecular function, GO:0003934)
- gch1 (GTP cyclohydrolase 1): enables, ISS

GTPase activity (molecular function, GO:0003924)
- P18288 (Tubulin alpha chain, testis-specific): enables, ISS

N-acylneuraminate cytidylyltransferase activity (molecular function, GO:0008781)
- LOC110497426 (N-acylneuraminate cytidylyltransferase): enables, IDA PMID:11479279; enables, IDA PMID:8381411; enables, IMP PMID:17580313
- cmas (N-acylneuraminate cytidylyltransferase): enables, IDA PMID:11479279; enables, IDA PMID:8381411; enables, IMP PMID:17580313

N-glycolylneuraminic acid (Neu5Gc) cytidylyltransferase activity (molecular function, GO:0090632)
- LOC110497426: enables, IDA PMID:8381411; enables, IMP PMID:17580313
- cmas: enables, IDA PMID:8381411; enables, IMP PMID:17580313

NADH dehydrogenase (ubiquinone) activity (molecular function, GO:0008137)
- MT-ND4L (NADH-ubiquinone oxidoreductase chain 4L): enables, ISS

NADPH binding (molecular function, GO:0070402)
- Q9PT36 (carbonyl reductase (NADPH)): enables, IDA PMID:10725344
- Q9YGD6 (carbonyl reductase (NADPH)): NOT enables, IDA PMID:10725344
- Q9PT37 (carbonyl reductase (NADPH)): NOT enables, IDA PMID:10725344
- Q9PT38 (carbonyl reductase (NADPH)): enables, IDA PMID:10725344

P-type sodium:potassium-exchanging transporter activity (molecular function, GO:0005391)
- Q6VYM5 (Sodium/potassium-transporting ATPase subunit alpha): enables, IDA (occurs in pharyngeal arch derived gill) PMID:14610032
- Q6VYM8 (Sodium/potassium-transporting ATPase subunit alpha): enables, IDA (occurs in pharyngeal arch derived gill) PMID:14610032
- Q6VYM4 (Sodium/potassium-transporting ATPase subunit alpha): enables, IDA (occurs in pharyngeal arch derived gill) PMID:14610032
- Q6VYM7 (Sodium/potassium-transporting ATPase subunit alpha): enables, IDA (occurs in pharyngeal arch derived gill) PMID:14610032
- Q6VYM6 (Sodium/potassium-transporting ATPase subunit alpha): enables, IDA (occurs in pharyngeal arch derived gill) PMID:14610032

RBL family protein binding (molecular function, GO:0061675)
- stl3 (SUEL-type lectin domain-containing protein): enables, IDA PMID:11471732
- stl2 (SUEL-type lectin domain-containing protein): enables, IDA PMID:11471732
- kpna7 (Importin subunit alpha): enables, IMP (occurs in oocyte) PMID:25511304

RNA endonuclease activity (molecular function, GO:0004521)
- piwil2 (Piwi-like protein 2): enables, ISS

SUMO binding (molecular function, GO:0032183)
- hsf2 (HSF-type DNA-binding domain-containing protein): enables, IMP PMID:15023536

TIMP family protein binding (molecular function, GO:0098769)
- Fbos (F-box only protein): enables, IDA PMID:24007267

acyl-CoA 6-desaturase activity (molecular function, GO:0016213)
- FD6D (Cytochrome b5 heme-binding domain-containing protein): enables, IMP (has output gamma-linolenic acid; has input linoleic acid) PMID:15465674

all-trans retinal binding (molecular function, GO:0005503)
- rarg a (Retinoic acid receptor, gamma, variant a): enables, IMP PMID:11589627
- rara (NR LBD domain-containing protein): enables, IMP PMID:11589627

alpha-N-acetylgalactosaminide alpha-2,6-sialyltransferase activity (molecular function, GO:0001665)
- rtST6GalNAc (alpha-N-acetylgalactosaminide alpha-2,6-sialyltransferase): enables, IMP PMID:15496590

androgen binding (molecular function, GO:0005497)
- esr1: enables, IDA PMID:7789614
- A0A060WZN4 (Laminin G domain-containing protein): enables, IDA PMID:18339711
- AR-alpha (Androgen receptor): enables, IDA PMID:17705648
- SHBGb (Laminin G domain-containing protein): enables, IDA PMID:18339711
- Q2WFI5 (Sex hormone-binding globulin): enables, IDA PMID:11792437

androstan-3-alpha,17-beta-diol dehydrogenase (NAD+) activity (molecular function, GO:0047044)
- Q9PT36: enables, IDA PMID:10082666; enables, IDA PMID:10725344
- Q9YGD6: NOT enables, IDA PMID:10082666
- Q9PT37: NOT enables, IDA PMID:10082666
- Q9PT38: enables, IDA PMID:10082666; enables, IDA PMID:10725344

antigen binding (molecular function, GO:0003823)
- c3: enables, IDA PMID:8710907
- Q9DDV9 (Complement component C3-4): enables, IDA PMID:8710907
- Q98977 (Complement component C3-3): enables, IDA PMID:8710907

antioxidant activity (molecular function, GO:0016209)
- GSTA (Glutathione S-transferase A): enables, IDA (occurs in liver) PMID:24055672
- GSTO1 (Glutathione S-transferase omega): enables, IDA (occurs in liver) PMID:24055672
- gpx1b1 (Glutathione peroxidase): enables, IDA (occurs in liver) PMID:24055672; enables, IDA PMID:23207478
- gpx1b2 (Glutathione peroxidase): enables, IDA (occurs in liver) PMID:24055672; enables, IDA PMID:23207478
- Q5UTE7 (Glutathione peroxidase): enables, IDA (occurs in liver) PMID:24055672; enables, IDA PMID:23207478
- gpx1a (Glutathione peroxidase): enables, IDA (occurs in liver) PMID:24055672; enables, IDA PMID:23207478

aromatase activity (molecular function, GO:0070330)
- cyp19b (aromatase): enables, IDA PMID:6961480
- cyp19A (Cytochrome P450 aromA): enables, IDA (occurs in granulosa cell layer; happens during vitellogenesis) PMID:1543534

aryl hydrocarbon receptor binding (molecular function, GO:0017162)
- arnt (Aryl hydrocarbon receptor nuclear translocator): enables, IDA PMID:11230806

beta2-adrenergic receptor activity (molecular function, GO:0004941)
- adrb2 (Beta-2 adrenergic receptor): enables, ISS; enables, NAS PMID:11737201

bicarbonate transmembrane transporter activity (molecular function, GO:0015106)
- slc4a1 (Band 3 anion exchange protein): enables, ISS

cadmium ion binding (molecular function, GO:0046870)
- mta (Metallothionein A): enables, IDA PMID:12597895

calcium ion binding (molecular function, GO:0005509)
- Otol1 (Otolin-1): enables, ISS
- A0A060WYV9 (Parvalbumin): enables, IDA PMID:26111497
- P86432 (Parvalbumin beta 2): enables, IDA PMID:26111497
- pvalb2 (Parvalbumin): enables, IDA PMID:26111497
- P86431 (Parvalbumin beta 1): enables, IDA PMID:26111497
- pvalb1 (Parvalbumin): enables, IDA PMID:26111497
- GSONMT00056460001 (Troponin C, slow skeletal and cardiac muscles): enables, IDA PMID:11049853

carbonyl reductase (NADPH) activity (molecular function, GO:0004090)
- Q9PT36: enables, IDA PMID:10082666
- Q9YGD6: NOT enables, IDA PMID:10082666
- Q9PT37: NOT enables, IDA PMID:10082666
- Q9PT38: enables, IDA PMID:10082666

carnitine O-palmitoyltransferase activity (molecular function, GO:0004095)
- cpt1 (carnitine O-palmitoyltransferase): enables, IDA (occurs in hypothalamus; occurs in hindbrain) PMID:27465737
- CPT1 (Carnitine O-palmitoyltransferase 1, muscle isoform): enables, IDA (occurs in liver; occurs in islet of Langerhans) PMID:27139261; enables, IDA (occurs in liver; occurs in islet of Langerhans) PMID:26439857

catalytic activity (molecular function, GO:0003824)
- cyp1a3 (Cytochrome P450 1A3): enables, IDA PMID:10998501

chitin binding (molecular function, GO:0008061)
- itln: enables, IDA (part of blood plasma) PMID:18502147
- P81018 (Ladderlectin): enables, IDA PMID:18407519

chloride transmembrane transporter activity (molecular function, GO:0015108)
- A0A0A7HG43 (STAS domain-containing protein): enables, IDA PMID:25446148

chloride:bicarbonate antiporter activity (molecular function, GO:0140900)
- slc4a1: enables, ISS

cholesterol monooxygenase (side-chain-cleaving) activity (molecular function, GO:0008386)
- cyp11a1 (Cholesterol side-chain cleavage enzyme, mitochondrial): enables, ISS

cholesterol transfer activity (molecular function, GO:0120020)
- star (Steroidogenic acute regulatory protein, mitochondrial): enables, ISS

chromatin DNA binding (molecular function, GO:0031490)
- A5X2V9: enables, IMP (occurs in nucleus; occurs in liver) PMID:20228168
- P62797 (Histone H4): enables, IMP (occurs in nucleus; occurs in liver) PMID:20228168
- jun (Transcription factor Jun): enables, IDA (occurs in retina) PMID:15051482

chromatin binding (molecular function, GO:0003682)
- rag2 (V(D)J recombination-activating protein 2): enables, ISS

cis-regulatory region sequence-specific DNA binding (molecular function, GO:0000987)
- Pax8a (Paired box protein Pax-8): enables, IMP PMID:24380675
- A5X2V9: enables, IMP (occurs in nucleus; occurs in liver) PMID:20228168
- Pax8b (Paired box protein Pax-8): enables, IMP PMID:24380675
- P62797: enables, IMP (occurs in nucleus; occurs in liver) PMID:20228168
- jun: enables, IDA (occurs in retina) PMID:15051482
- HSF1: enables, IDA PMID:14764086

citrate synthase activity (molecular function, GO:0036440)
- LOC110532556 (Citrate synthase): enables, IDA (occurs in fast muscle tissue; occurs in slow muscle tissue) PMID:24197640

complement binding (molecular function, GO:0001848)
- c3: enables, IDA PMID:8710907
- Q9DDV9: enables, IDA PMID:8710907
- Q98977: enables, IDA PMID:8710907

complement component C5a binding (molecular function, GO:0001856)
- c5ar1 (C5a anaphylatoxin chemotactic receptor 1): enables, IPI with UniProtKB:Q90XS7 (occurs in macrophage; occurs in granulocyte) PMID:14688343

complement component C5a receptor activity (molecular function, GO:0004878)
- c5ar1: enables, ISS

core promoter sequence-specific DNA binding (molecular function, GO:0001046)
- Q6RKQ3 (Glucocorticoid receptor): enables, IDA PMID:26108487
- pou1f1: enables, IDA (occurs in pituitary gland) PMID:8226986
- Nkx2-4c: enables, IMP PMID:25051213
- Nkx2-4a: enables, IMP PMID:25051213
- nr3c2: enables, IDA PMID:26108487
- nr3c1: enables, IDA PMID:26108487
- Nkx2-4b: enables, IMP PMID:25051213

corticosterone binding (molecular function, GO:1903875)
- nr3c2: enables, IMP PMID:10802282

cortisol binding (molecular function, GO:1903794)
- Q6RKQ3: enables, IC PMID:18483153
- nr3c2: enables, IMP PMID:10802282

cytochrome-c oxidase activity (molecular function, GO:0004129)
- mt-co2 (Cytochrome c oxidase subunit 2): enables, ISS
- mt-co3 (Cytochrome c oxidase subunit 3): enables, ISS
- mt-co1 (Cytochrome c oxidase subunit 1): enables, ISS

delayed rectifier potassium channel activity (molecular function, GO:0005251)
- kcna2 (Potassium voltage-gated channel subfamily A member 2): enables, ISS
- Q9I829 (Shaker-related potassium channel tsha2): enables, ISS

double-stranded DNA binding (molecular function, GO:0003690)
- P07746 (High mobility group-T protein): enables, IDA PMID:6273163
- P02315 (Non-histone chromosomal protein H6): enables, IDA PMID:6273163

double-stranded RNA binding (molecular function, GO:0003725)
- dhx58 (RNA helicase): enables, IDA PMID:21680521
- mda5 (RNA helicase): enables, IDA PMID:21680521
- A8C7X1 (C-type lectin domain-containing protein): enables, IMP (occurs in cytoplasm) PMID:25655333

efflux transmembrane transporter activity (molecular function, GO:0015562)
- Abcb1 (p-glycoprotein): enables, IMP (part of hepatocyte) PMID:11557618

endonuclease activity (molecular function, GO:0004519)
- rag1 (V(D)J recombination-activating protein 1): enables, ISS

estradiol binding (molecular function, GO:1903924)
- esr1: enables, IDA PMID:2210031
- A0A060WZN4: enables, IDA PMID:18339711
- SHBGb: enables, IDA PMID:18339711
- Q2WFI5: enables, IDA PMID:11792437

estrogen response element binding (molecular function, GO:0034056)
- esr1: enables, IDA PMID:7821709

fatty acid elongase activity (molecular function, GO:0009922)
- ELOVL5 (Elongation of very long chain fatty acids protein 5): enables, IMP PMID:25311171
- Elovl2 (Elongation of very long chain fatty acids protein 2): enables, IMP PMID:25311171

follicle-stimulating hormone activity (molecular function, GO:0016913)
- FSH beta (Glycoprotein hormone subunit beta domain-containing protein): enables, IMP PMID:19467235; enables, IMP PMID:17951533
- GTH alpha (Glycoprotein hormones alpha chain): enables, IMP PMID:17951533

follicle-stimulating hormone receptor activity (molecular function, GO:0004963)
- TSHR (Thyrotropin receptor): enables, IMP PMID:19467235; enables, IMP PMID:17951533

fructose 1,6-bisphosphate 1-phosphatase activity (molecular function, GO:0042132)
- Q90Z73 (Fructose-1-6-bisphosphatase class I N-terminal domain-containing protein): enables, IDA (occurs in kidney; happens during response to starvation; occurs in liver) PMID:16614057; enables, IDA (occurs in liver; occurs in islet of Langerhans) PMID:27139261

galactose binding (molecular function, GO:0005534)
- stl3: enables, IDA PMID:11471732
- stl1 (SUEL-type lectin domain-containing protein): enables, IDA PMID:11471732
- stl2: enables, IDA PMID:11471732

glucokinase activity (molecular function, GO:0004340)
- GK: enables, IDA (occurs in midbrain; happens during response to starvation; occurs in liver; occurs in hindbrain; occurs in kidney) PMID:16614057; enables, IDA (happens during response to glucose; occurs in hypothalamus; occurs in hindbrain; occurs in endocrine pancreas) PMID:17567722; enables, IDA (occurs in islet of Langerhans) PMID:26439857

glucose-6-phosphatase activity (molecular function, GO:0004346)
- Q9IAX3 (glucose-6-phosphatase): enables, IDA (occurs in liver) PMID:15804508

glucose-6-phosphate dehydrogenase activity (molecular function, GO:0004345)
- G6PD (Glucose-6-phosphate 1-dehydrogenase): enables, IDA (occurs in white adipose tissue; part of response to insulin) PMID:21240564; enables, IDA PMID:23542747

glyceraldehyde-3-phosphate dehydrogenase (NAD+) (phosphorylating) activity (molecular function, GO:0004365)
- gapdh (Glyceraldehyde-3-phosphate dehydrogenase): enables, ISS

growth hormone receptor activity (molecular function, GO:0004903)
- GHR2a (Fibronectin type-III domain-containing protein): enables, IMP PMID:22649371
- Q50H41 (Growth hormone receptor): enables, IMP PMID:22649371
- GHR2b (Growth hormone receptor): enables, IMP PMID:22649371

growth hormone receptor binding (molecular function, GO:0005131)
- gh1 (Somatotropin-1): enables, IDA PMID:10434933; enables, IDA (occurs in Sertoli cell; occurs in liver) PMID:9475405
- gh2 (Somatotropin-2): enables, IDA PMID:10434933; enables, IDA (occurs in Sertoli cell; occurs in liver) PMID:9475405

growth hormone-releasing hormone activity (molecular function, GO:0016608)
- ghrl (Ghrelin): enables, ISS PMID:12970156

heparin binding (molecular function, GO:0008201)
- Q5FXK5 (Fibroblast growth factor): enables, IDA PMID:9054425
- A0A060Y7E5 (Fibroblast growth factor): enables, IDA PMID:9054425

hexokinase activity (molecular function, GO:0004396)
- HK1: enables, IDA (occurs in midbrain; occurs in hypothalamus; happens during response to starvation; occurs in liver; occurs in kidney) PMID:16614057; enables, IDA (occurs in cardiac muscle cell) PMID:27522222; enables, IDA (occurs in brain; occurs in kidney; occurs in pharyngeal arch derived gill) PMID:15804508

histone H3K4me3 reader activity (molecular function, GO:0140002)
- rag2: enables, ISS

histone binding (molecular function, GO:0042393)
- Fbos: enables, IDA PMID:24007267
- rag1: enables, ISS

hormone activity (molecular function, GO:0005179)
- LH beta (Glycoprotein hormone subunit beta domain-containing protein): enables, IMP PMID:17951533

hormone binding (molecular function, GO:0042562)
- S4VG78 (Short-form leptin receptor 2): enables, IDA PMID:23645152
- LepR (Short-form leptin receptor 3): enables, IDA PMID:23645152
- LepRtr3 (Truncated leptin receptor-3): enables, IDA (occurs in hepatocyte) PMID:24797628
- Q2WFI5: enables, IDA PMID:10779734

hormone receptor binding (molecular function, GO:0051427)
- lep (Leptin): enables, IDA (occurs in hepatocyte) PMID:24797628; enables, IDA PMID:23645152
- LepR: enables, IDA (occurs in hepatocyte) PMID:24797628

hydroxyisourate hydrolase activity (molecular function, GO:0033971)
- U6C7K1 (5-hydroxyisourate hydrolase): enables, IDA PMID:23994290

identical protein binding (molecular function, GO:0042802)
- stl1: enables, IPI with UniProtKB:Q9IB53 PMID:9668106
- stl2: enables, IPI with UniProtKB:Q9IB52 PMID:9668106

importin-alpha family protein binding (molecular function, GO:0061676)
- stl3: enables, IMP (occurs in oocyte) PMID:25511304

insulin-like growth factor receptor binding (molecular function, GO:0005159)
- IGF1 (Insulin-like domain-containing protein): enables, IDA (occurs in myotube) PMID:12184999
- igf1 (Insulin-like growth factor 1): enables, IDA (occurs in myotube) PMID:12184999

integrin binding (molecular function, GO:0005178)
- igf2 (Insulin-like growth factor 2): enables, ISS
- il1b (Interleukin-1 beta): enables, ISS

interleukin-1, type I receptor binding (molecular function, GO:0005150)
- il-1R1 (Interleukin-1 receptor type 1): enables, ISS

keto-deoxynonulosonic acid (KDN) cytidylyltransferase activity (molecular function, GO:0090633)
- LOC110497426: enables, IDA PMID:8381411; enables, IDA PMID:11479279; enables, IMP PMID:17580313
- cmas: enables, IDA PMID:8381411; enables, IDA PMID:11479279; enables, IMP PMID:17580313

leptin receptor activity (molecular function, GO:0038021)
- LepR: enables, IDA (occurs in hepatocyte) PMID:24797628
- LepRtr3: enables, IDA (occurs in hepatocyte) PMID:24797628

leucine zipper domain binding (molecular function, GO:0043522)
- O57397 (Nuclear pore glycoprotein p62): enables, IMP PMID:9524264
- O57396 (HMG box domain-containing protein): enables, IMP PMID:9524264

ligand-modulated transcription factor activity (molecular function, GO:0098531)
- Q6RKQ3: enables, IDA PMID:26108487
- nr3c2: enables, IDA PMID:26108487
- nr3c1: enables, IDA PMID:26108487

lipopolysaccharide binding (molecular function, GO:0001530)
- CATH-1a (Cathelicidin-derived antimicrobial peptide 1 isoform a): enables, IDA PMID:25876762
- CATH-1am (Cathelicidin-derived antimicrobial peptide 1 isoform am): enables, IDA PMID:25876762
- CATH-1b (Cathelicidin-derived antimicrobial peptide 1 isoform b): enables, IDA PMID:25876762
- itln: enables, IDA (part of blood plasma) PMID:18502147
- Q49TU6 (Cathelicidin antimicrobial peptide): enables, IDA PMID:25876762
- CATH-2b (Cathelicidin-derived antimicrobial peptide 2b): enables, IDA PMID:25876762
- CATH-1B (Cathelicidin-derived antimicrobial peptide 1 isoform B): enables, IDA PMID:25876762
- CATH-2A (Cathelicidin-derived antimicrobial peptide 2 isoform A): enables, IDA PMID:25876762
- CATH-1 (Cathelicidin): enables, IDA PMID:25876762
- Q49TP2 (Cathelicidin 1): enables, IDA PMID:25876762
- CATH-1c (Cathelicidin-derived antimicrobial peptide 1 isoform c): enables, IDA PMID:25876762
- CATH-1d (Cathelicidin-derived antimicrobial peptide 1d): enables, IDA PMID:25876762

lipoprotein lipase activity (molecular function, GO:0004465)
- lpl (Lipoprotein lipase): enables, IDA (part of response to food; occurs in adipose tissue; occurs in adipose tissue; part of response to starvation; occurs in slow muscle tissue) PMID:16457827
- Q9W6Y2 (Lipoprotein lipase): enables, IDA (part of response to food; occurs in adipose tissue; occurs in adipose tissue; part of response to starvation; occurs in slow muscle tissue) PMID:16457827

low-density lipoprotein particle binding (molecular function, GO:0030169)
- A8C7X1: enables, IDA PMID:25655333

luteinizing hormone receptor activity (molecular function, GO:0004964)
- LHCGR (Lutropin-choriogonadotropic hormone receptor): enables, IMP PMID:17951533

lysozyme activity (molecular function, GO:0003796)
- LYG (Lysozyme g): enables, IDA PMID:11399507
- Q9DFF3 (Putative lysozyme CII): enables, IDA PMID:11399507
- P11941 (Lysozyme C II): enables, IDA PMID:11399507

melanocortin receptor activity (molecular function, GO:0004977)
- MC2R (Melanocyte-stimulating hormone receptor): enables, IDA PMID:26752246

melatonin receptor binding (molecular function, GO:0031784)
- Q9PT17 (G-protein coupled receptors family 1 profile domain-containing protein): enables, IDA PMID:7843564

melibiose binding (molecular function, GO:1903777)
- stl3: enables, IDA PMID:11471732
- stl1: enables, IDA PMID:11471732
- stl2: enables, IDA PMID:11471732

membrane destabilizing activity (molecular function, GO:0140912)
- H2A (Histone H2A): enables, IDA PMID:12164782
- P02264 (Histone H2A): enables, IDA PMID:12164782

metal ion binding (molecular function, GO:0046872)
- rag1: enables, ISS

metalloendopeptidase activity (molecular function, GO:0004222)
- mmp (interstitial collagenase): enables, IMP (has input collagen type I trimer) PMID:11082208

microtubule binding (molecular function, GO:0008017)
- gapdh: enables, ISS

molecular condensate scaffold activity (molecular function, GO:0140693)
- tp53 (Cellular tumor antigen p53): enables, ISS

molecular_function (molecular function, GO:0003674)
- LXR (Liver X receptor): enables, ND
- lin52 (Protein lin-52 homolog): enables, ND
- foxP3-2 (Fork-head domain-containing protein): enables, ND
- stc (Stanniocalcin): enables, ND

neuropeptide hormone activity (molecular function, GO:0005184)
- vip (Vasoactive intestinal peptide): enables, ISS

nitric-oxide synthase activity (molecular function, GO:0004517)
- NOS2 (Nitric oxide synthase): enables, IDA (occurs in liver; occurs in head kidney; happens during defense response to Gram-negative bacterium) PMID:10938256
- iNOS (Nitric oxide synthase): enables, IDA (occurs in liver; occurs in head kidney; happens during defense response to Gram-negative bacterium) PMID:10938256
- nos2 (Nitric oxide synthase, inducible): enables, ISS

nitrite reductase activity (molecular function, GO:0098809)
- ngb1: enables, ISS
- ngb2: enables, ISS

nuclear cortisol receptor activity (molecular function, GO:0031963)
- Q6RKQ3: enables, IDA PMID:26108487
- nr3c2: enables, IDA PMID:26108487
- nr3c1: enables, IDA PMID:26108487
